cerebellar molecular layer formation
Bos taurus, Gene Ontology annotations

The process that gives rise to the cerebellar molecular layer. This process pertains to the initial formation of a structure from unspecified parts. The molecular layer is the outermost layer of the cerebellar cortex. It contains the parallel fibers of the granule cells, interneurons such as stellate and basket cells, and the dendrites of the underlying Purkinje cells.

Identifier: GO:0021688
Parent terms: is a anatomical structure formation involved in morphogenesis; part of cerebellar molecular layer morphogenesis; part of cerebellar cortex formation
Aspect: biological process
Evidence codes: IEA electronic annotation

Genes annotated directly (1):
- DLL1 (delta like canonical Notch ligand 1): involved in, IEA
